Organism: Homo sapiens
Source: Rat Genome Database disease ontology annotations
Evidence codes: IAGP association of genotype and phenotype

Genes annotated directly (1):
- CYP2U1 (cytochrome P450 family 2 subfamily U member 1): IAGP from ClinVar; IAGP from OMIM; IAGP from ClinVar PMID:14660610; 4 more

Disease: hereditary spastic paraplegia 56
A hereditary spastic paraplegia that has material basis in mutation in the CYP2U1 gene on chromosome 4q25.
Identifier: DOID:0110808
Synonyms: autosomal recessive spastic paraplegia 56; autosomal recessive spastic paraplegia-56 with or without pseudoxanthoma elasticum; autosomal recessive spastic paraplegia type 56; CYP2U1-RELATED CONDITION; SPG56
Parent terms: is a autosomal recessive disease; is a hereditary spastic paraplegia
